Organism: Macaca mulatta
Source: Gene Ontology annotations
Aspect: biological process
Evidence codes: IEA electronic annotation

Genes annotated directly (1):
- TUBA4A (tubulin alpha 4a): involved in, IEA

Further genes annotated to more specific terms (5):
- UQCRQ (ubiquinol-cytochrome c reductase complex III subunit VII)
- SCYL2 (SCY1 like pseudokinase 2)
- ZMIZ1 (zinc finger MIZ-type containing 1)
- ADAT2 (adenosine deaminase tRNA specific 2)
- OGDH (oxoglutarate dehydrogenase)

GO term: pyramidal neuron differentiation
The process in which a neuroblast or one of its progeny commits to a pyramidal neuron fate, migrates from the ventricular zone to the appropriate layer in the cortex and develops into a mature neuron.
Identifier: GO:0021859
Parent terms: is a central nervous system neuron differentiation
Child terms with annotated genes: pyramidal neuron development (5)
